Set: aluminum maltolate
Species: Homo sapiens
Database: Harmonizome dataset CTD Gene-Chemical Interactions
Link: http://ctdbase.org/detail.go?type=chem&acc=C067527
Set type: chemical
Association: gene-chemical associations by manual literature curation
Measurement: association by literature curation

Genes (20):
- BCL2 (BCL2 apoptosis regulator)
- BAX (BCL2 associated X, apoptosis regulator)
- BDNF (brain derived neurotrophic factor)
- CASP3 (caspase 3)
- MAOB (monoamine oxidase B)
- CDKN1A (cyclin dependent kinase inhibitor 1A)
- CASP12 (caspase 12 (gene/pseudogene))
- AKT1 (AKT serine/threonine kinase 1)
- APP (amyloid beta precursor protein)
- NQO1 (NAD(P)H quinone dehydrogenase 1)
- TP53 (tumor protein p53)
- DDIT3 (DNA damage inducible transcript 3)
- MAPK3 (mitogen-activated protein kinase 3)
- EIF4E (eukaryotic translation initiation factor 4E)
- MAPK1 (mitogen-activated protein kinase 1)
- NFE2L2 (NFE2 like bZIP transcription factor 2)
- EIF4EBP1 (eukaryotic translation initiation factor 4E binding protein 1)
- ARC (activity regulated cytoskeleton associated protein)
- MAOA (monoamine oxidase A)
- CASP9 (caspase 9)
